cardiomegaly
Homo sapiens, Harmonizome dataset HPO Gene-Disease Associations

Increased size of the heart. (Human Phenotype Ontology, HP_0001640)

Link: http://compbio.charite.de/hpoweb/showterm?id=HP:0001640
Set type: phenotype
Association: gene-phenotype associations by mapping disease genes to disease phenotypes
Measurement: association by data aggregation

Genes (38):
SLC17A5 CLIC2 PHYH TBL2 SLC29A3 PRKAG2 CLIP2 CPT1A HFE NAGA SLC22A5 LAMP2 HBB KCNJ8 GAA ABCC9 GBA1 H19 HEXB B3GAT3 NSD1 LIMK1 PSMB8 RFC2 BAZ1B
NAGLU GTF2I GTF2IRD1 KCNQ1OT1 CDKN1C LBR JUP GNPTAB FUCA1 NEU1 CPT2 ELN TTR
